positive regulation of type I interferon-mediated signaling pathway
Bos taurus, Gene Ontology annotations

Any process that increases the rate, frequency or extent of a type I interferon-mediated signaling pathway.

Identifier: GO:0060340
Synonyms: positive regulation of type I interferon-mediated signalling pathway
Parent terms: is a positive regulation of cytokine-mediated signaling pathway; is a positive regulation of innate immune response; is a regulation of type I interferon-mediated signaling pathway
Regulates: positively regulates type I interferon-mediated signaling pathway
Aspect: biological process
Evidence codes: IBA biological aspect of ancestor; IEA electronic annotation; ISS sequence or structural similarity

Genes annotated directly (3):
- RNF220 (ring finger protein 220): involved in, ISS
- TRIM56 (tripartite motif containing 56): involved in, IEA; IBA
- WNT5A (Wnt family member 5A): involved in, ISS; IEA

Genes annotated directly: involved in, IEA (10):
- RBM47 (RNA binding motif protein 47)
- STING1 (stimulator of interferon response cGAMP interactor 1)
- TBK1 (TANK binding kinase 1)
- ZBP1 (Z-DNA binding protein 1)
- IKBKE (inhibitor of nuclear factor kappa B kinase subunit epsilon)
- MMP12 (matrix metallopeptidase 12)
- TRIM6 (tripartite motif containing 6)
- FADD (Fas associated via death domain)
- NLRC5 (NLR family CARD domain containing 5)
- TRIM41 (tripartite motif containing 41)
